ZNF7 (zinc finger protein 7)
Homo sapiens, ChEA3 tissue library, hematopoietic

Content: genes co-expressed with the factor in samples of this tissue

Co-expressed genes (300):
NRXN3, RP11-157E21.2, RP5-866L20.2, ADAMTS8, MANSC1, KCND1, ZNF382, TCF23, SLC60A2, P2RX5-TAX1BP3, CA5A, ATP5F1AP1, ZNF843, MOGAT3, MCF2L2, DRAXIN, TACC2, ETFBKMT, AC073065.3, RP11-15G8.1, GGT6, TMEM52B, TYRO3, SSTR2, SLC7A14,
TSPAN10, ZNF793, DACT3, FLT3LG, C3orf18, ZNF500, HAMP, SULT2A1, GALR1, SH2D3A, CDKL5, ATP6V0D2, PDE4C, YWHAQP5, RBM22P2, AC016712.1, FUT2, PCDHB1, KIR3DX1, SPIRE2, PLA2G4C, NPFFR1, PLPP2, PIGR, CPT1C,
FER1L4, DNAL1, DENND2A, ADAMTS4, MOBP, LGI1, THNSL2, CCR4, LRRC36, ARPIN, GIPR, RIMS2, RP11-136B18.1, SCN3B, RGMA, VSTM4, KCTD19, C5AR2, RP11-58E21.1, TLCD2, ACBD7, HERC2P8, MYO15A, GTF2IRD1, MARVELD3,
POPDC1, C2orf92, INKA2, GLB1L3, FBXO27, COLEC12, CA6, SCIN, CHST6, HERC2P5, GHR, MOCS3, RP1-134O19.3, RP11-48B14.1, SPATA21, ACOXL, WTIP, RP11-665E10.3, MYH7B, USHBP1, HES2, CYP4F8, AL645728.1, MAS1, ADAM29,
RP11-111M22.2, ATP5F1AP7, IFT22, RP11-286N22.8, SLC1A6, FTH1P25, FITM2, ITIH5, BORCS8, GPR83, LIPG, CTRC, RP11-23A22.1, RABEPK, LL22NC03-84E4.8, RGS9, UBOX5, ZNF483, PPP5D1P, KCNH6, PRELP, ZNF713, MPLKIP, ZNF716, TSLIG3C,
RFTN2, SLC28A2, ZNF674, LINGO2, LINC03042, RP11-566K19.12, NANOG, RP11-281O15.2, MORN3, CNDP1, BCL2L15, PKD1L2, FBXO48, RP11-617J18.1, HMGB1P39, ZBTB8B, GPLD1, CYP2B7P, SLC52A1, STRA6, SLC25A16, ZNF554, ZNF774, PHTF1, IQANK1,
BCAS4, AC009967.3, SLC16A10, ASB18, AP4S1, SYP, PRSS27, ZNF225, CYP1A2, IYD, MRPS17P1, PSPN, SLC4A5, TFAP4, PCDHGA8, CCL16, RILPL1, CFAP74, C3orf70, LRRC74B, HSD11B1L, ADGRG2, SCRG1, PRKN, PRR27,
SYNPO2L, CATSPERG, ABCB5, EMP2, DSG3, PCDHB11, SERF1A, DISP2, NUGGC, RND1, AMD1P4, OPRD1, SLC29A4, WNT9B, MGAT4C, KCNJ5, GSDMB, PGBD5, PXYLP1, NKAP, UQCRHL, RP11-809N15.3, RPLP0P2, SNTG1, PCDHA9,
RP11-382D8.5, ZBTB8A, FAM153B, ZFP14, TINCR, SLC51A, GALNT16, C6orf132, CYP3A43, PGA3, FBXL2, BMPR1A, RBFOX3, PDLIM3, SAMD5, PROSER3, STAC2, DOCK8-AS1, TRIM73, ARHGEF4, MIR9-1HG, CTC-281F24.3, CHST5, WDR31, RP11-307A17.2,
SVOP, MAPT, SLC6A4, LRRC37A9P, PTPN3, CCDC198, LYPD5, PDE6A, A1BG, MALL, TTC16, SOX13, SPATA6L, HNRNPA1P50, FKBP9P1, AL365202.1, KCNK3, CCDC27, NOX3, SLITRK2, CACNA1A, TSLIG1, SLC24A2, GJB7, CNKSR3,
HAP1, SLC44A3-AS1, ZFP42, CFAP221, NPHP1, DUOX1, GREB1, FAM9B, ZNF763, ZNF681, LASP1NB, SHH, ONECUT3, SHISA9, CTB-147N14.7, PLA2G4D, NOTCH4, PREX2, SLC35E3, AC009947.2, GSG1, RP11-468N14.7, TNNI1, Z97634.3, KSR2,
FGF13, ST8SIA1, RP5-1193P9.2, RP11-153F5.2, HABP4, RP11-529J17.5, IGHVII-62-1, RP11-17E15.1, FXYD6P3, RP11-627K11.5, AC005042.1, AC006499.9, AC007322.5, AC008622.1, AC008641.1, AC011380.1, AC012363.1, AC016734.1, AC018902.1, AC022210.1, AC026449.1, AC055866.1, AC069499.1, AC073130.2, AC091304.1
